Organism: Mus musculus
Source: Rat Genome Database disease ontology annotations
Further genes annotated only to more specific terms: 527
Evidence codes: IAGP association of genotype and phenotype; ISO sequence orthology

Genes annotated directly (94):
- Acad9 (acyl-Coenzyme A dehydrogenase family, member 9): ISO from ClinVar PMID:25741868
- Acta1 (actin alpha 1, skeletal muscle): ISO from ClinVar PMID:25741868
- Actn2 (actinin alpha 2): ISO from ClinVar PMID:25741868
- Ahcy (S-adenosylhomocysteine hydrolase): ISO from ClinVar PMID:19177456
- Alpl (alkaline phosphatase, liver/bone/kidney): ISO from ClinVar PMID:10332035
- Ano5 (anoctamin 5): ISO from ClinVar PMID:25741868
- Ap4m1 (adaptor-related protein complex AP-4, mu 1): ISO from ClinVar PMID:17576681
- Ascc1 (activating signal cointegrator 1 complex subunit 1): ISO from ClinVar PMID:25741868
- Asnsd1 (asparagine synthetase domain containing 1): IAGP from MouseDO
- Atp1a3 (ATPase, Na+/K+ transporting, alpha 3 polypeptide): ISO from ClinVar PMID:20301294
- Atp2a1 (ATPase, Ca++ transporting, cardiac muscle, fast twitch 1): ISO from ClinVar PMID:25741868
- Bag3 (BCL2-associated athanogene 3): ISO from ClinVar PMID:25741868
- Cacna1s (calcium channel, voltage-dependent, L type, alpha 1S subunit): ISO from ClinVar PMID:19825159
- Cacnb1 (calcium channel, voltage-dependent, beta 1 subunit): ISO from ClinVar PMID:25741868
- Capn3 (calpain 3): ISO from ClinVar PMID:25741868
- Casq1 (calsequestrin 1): ISO from ClinVar PMID:25741868
- Cbs (cystathionine beta-synthase): ISO from ClinVar PMID:10363126
- Ccdc78 (coiled-coil domain containing 78): ISO from ClinVar PMID:16199547
- Cftr (CF transmembrane conductance regulator): ISO from ClinVar PMID:11186891
- Chat (choline O-acetyltransferase): ISO from ClinVar PMID:25741868
- Clcn1 (chloride channel, voltage-sensitive 1): ISO from ClinVar PMID:10430417
- Col12a1 (collagen, type XII, alpha 1): ISO from ClinVar PMID:25741868
- Col6a1 (collagen, type VI, alpha 1): ISO from ClinVar PMID:11707460
- Col6a2 (collagen, type VI, alpha 2): ISO from ClinVar PMID:25741868
- Col6a3 (collagen, type VI, alpha 3): ISO from ClinVar PMID:28492532
- Cpt2 (carnitine palmitoyltransferase 2): ISO from ClinVar PMID:10090476
- Cryab (crystallin, alpha B): ISO from ClinVar PMID:25741868
- Ctnnb1 (catenin beta 1): ISO from ClinVar PMID:25741868
- Cyc1 (cytochrome c-1): ISO from ClinVar PMID:28492532
- Dgat1 (diacylglycerol O-acyltransferase 1): ISO from ClinVar PMID:25741868
- Dmd (dystrophin, muscular dystrophy): ISO from ClinVar PMID:15643612
- Dnm2 (dynamin 2): IAGP from MouseDO; ISO from ClinVar PMID:16227997
- Dok7 (docking protein 7): ISO from ClinVar PMID:16794080
- Dync1h1 (dynein cytoplasmic 1 heavy chain 1): ISO from ClinVar PMID:10862709
- Dysf (dysferlin): ISO from ClinVar PMID:16100712
- Etfdh (electron transferring flavoprotein, dehydrogenase): ISO from ClinVar PMID:25741868
- Fbxl19 (F-box and leucine-rich repeat protein 19): ISO from ClinVar PMID:25741868
- Gaa (glucosidase, alpha, acid): ISO from ClinVar PMID:11071489
- Gfpt1 (glutamine fructose-6-phosphate transaminase 1): ISO from ClinVar PMID:23794683
- Ggps1 (geranylgeranyl diphosphate synthase 1): ISO from ClinVar PMID:25741868
- Gria3 (glutamate receptor, ionotropic, AMPA3 (alpha 3)): ISO from ClinVar PMID:29016847
- Hadha (hydroxyacyl-CoA dehydrogenase trifunctional multienzyme complex subunit alpha): ISO from ClinVar PMID:10352164
- Inpp5k (inositol polyphosphate 5-phosphatase K): ISO from ClinVar PMID:25741868
- Iscu (iron-sulfur cluster assembly enzyme): ISO from ClinVar PMID:28492532
- Kansl1 (KAT8 regulatory NSL complex subunit 1): ISO from ClinVar PMID:24056718
- Kcna1 (potassium voltage-gated channel, shaker-related subfamily, member 1): ISO from ClinVar PMID:23349320
- Kcnq1 (potassium voltage-gated channel, subfamily Q, member 1): ISO from ClinVar PMID:12051962
- Kdm1a (lysine (K)-specific demethylase 1A): ISO from ClinVar PMID:24838796
- Lama2 (laminin, alpha 2): ISO from ClinVar PMID:12601554
- Lama5 (laminin, alpha 5): ISO from ClinVar PMID:25741868
- Lig3 (ligase III, DNA, ATP-dependent): ISO from ClinVar PMID:25741868
- Morc2a (microrchidia 2A): ISO from ClinVar PMID:25741868
- Msto1 (misato 1, mitochondrial distribution and morphology regulator): ISO from ClinVar PMID:25741868
- mt-Nd1 (NADH dehydrogenase 1, mitochondrial): ISO from ClinVar PMID:23246842
- mt-Tp (tRNA proline, mitochondrial): ISO from ClinVar PMID:32305257
- mt-Tq (tRNA glutamine, mitochondrial): ISO from ClinVar PMID:10996779
- mt-Ts1 (tRNA serine 1, mitochondrial): ISO from ClinVar PMID:28027978
- Mtm1: ISO from ClinVar PMID:32581362
- Mybpc1 (myosin binding protein C, slow-type): ISO from ClinVar PMID:25679999
- Nadk2 (NAD kinase 2, mitochondrial): ISO from ClinVar PMID:25741868
- Ndufs4 (NADH:ubiquinone oxidoreductase core subunit S4): ISO from ClinVar PMID:19107570
- Nkx2-5 (NK2 homeobox 5): ISO from ClinVar PMID:25741868
- Nsd2 (nuclear receptor binding SET domain protein 2): ISO from ClinVar PMID:25741868
- Phkb (phosphorylase kinase beta): ISO from ClinVar PMID:25741868
- Piezo2 (piezo-type mechanosensitive ion channel component 2): ISO from ClinVar PMID:25741868
- Pla2g6 (phospholipase A2, group VI): ISO from ClinVar PMID:18414213
- Plec (plectin): ISO from ClinVar PMID:10652001
- Pnpla2 (patatin-like phospholipase domain containing 2): ISO from ClinVar PMID:17187067
- Polg (polymerase (DNA directed), gamma): ISO from ClinVar PMID:11555352
- Pygm (muscle glycogen phosphorylase): ISO from ClinVar PMID:25741868
- Pyroxd1 (pyridine nucleotide-disulphide oxidoreductase domain 1): ISO from ClinVar PMID:25741868
- Ren1 (renin 1 structural): ISO from ClinVar PMID:25741868
- Ryr1 (ryanodine receptor 1, skeletal muscle): ISO from ClinVar PMID:10051009
- Sarnp (SAP domain containing ribonucleoprotein): ISO from ClinVar PMID:25741868
- Scn4a (sodium channel, voltage-gated, type IV, alpha): ISO from ClinVar PMID:15596759
- Scn5a (sodium channel, voltage-gated, type V, alpha): ISO from ClinVar PMID:25741868
- Sdha (succinate dehydrogenase complex, subunit A, flavoprotein (Fp)): ISO from ClinVar PMID:25741868
- Sftpc (surfactant associated protein C): ISO from ClinVar PMID:25741868
- Slc25a4 (solute carrier family 25 (mitochondrial carrier, adenine nucleotide translocator), member 4): ISO from ClinVar PMID:25741868
- Slc26a3 (solute carrier family 26, member 3): ISO from ClinVar PMID:16199547
- Slc2a1 (solute carrier family 2 (facilitated glucose transporter), member 1): ISO from ClinVar PMID:25741868
- Stim1 (stromal interaction molecule 1): ISO from ClinVar PMID:25741868
- Syne1 (spectrin repeat containing, nuclear envelope 1): ISO from ClinVar PMID:25741868
- Syt1 (synaptotagmin I): ISO from ClinVar PMID:25741868
- Tango2 (transport and golgi organization 2): ISO from ClinVar PMID:25741868
- Tbck (TBC1 domain containing kinase): ISO from ClinVar PMID:16199547
- Tk2 (thymidine kinase 2, mitochondrial): ISO from ClinVar PMID:22345218
- Tmem43 (transmembrane protein 43): ISO from ClinVar PMID:25741868
- Tnnt1 (troponin T1, skeletal, slow): ISO from ClinVar PMID:25741868
- Tpm2 (tropomyosin 2, beta): ISO from ClinVar PMID:22832343
- Tpm3 (tropomyosin 3, gamma): ISO from ClinVar PMID:12467750
- Ttn (titin): ISO from ClinVar PMID:23975875
- Vps13a (vacuolar protein sorting 13A): ISO from ClinVar PMID:25741868
- Vps13d (vacuolar protein sorting 13D): ISO from ClinVar PMID:25741868

Genes annotated directly: ISO from ClinVar (9):
Letm1 Prkar1a Vcp Trrap Gpd1 Trappc11 Stt3a Coq8b Plod1

Disease: myopathy
A muscular disease in which the muscle fibers do not function resulting in muscular weakness.
Identifier: DOID:423
Synonyms: Myopathic Condition; Myopathic Conditions; Myopathies
Parent terms: is a muscle tissue disease
Child terms with annotated genes: X-linked myopathy with excessive autophagy (1); myoglobinuria (6); myofibrillar myopathy (25); King Denborough syndrome (1); rhabdomyolysis-myalgia syndrome (1); congenital myopathy (118); myopathy with extrapyramidal signs (1); neurogenic scapuloperoneal syndrome Kaeser type (1); myofascial pain syndrome (3); myositis (90); mitochondrial myopathy (99); muscular atrophy (140); polymyalgia rheumatica (5); Developmental Delay with Hypotonia, Myopathy, and Brain Abnormalities (1); Tubular Aggregate Myopathies (8); Myoectodermal Gonadal Dysgenesis Syndrome (2); Reducing Body Myopathies (1); Myopathy, Epilepsy, and Progressive Cerebral Atrophy (1); Neutral Lipid Storage Disease with Myopathy (1); Sarcoplasmic Body Myopathy (1); MYOPATHY DUE TO MYOADENYLATE DEAMINASE DEFICIENCY (1); Alcohol Myopathy (1); Myopathy with myalgia, increased serum creatine kinase, and with or without episodic rhabdomyolysis (2); myopathy of extraocular muscle (5); muscular dystrophy (259)
